Organism: Homo sapiens
Source: DisGeNET, all sources
Class: Disease or Syndrome

Score 0.3 or more (4):
- ENG (endoglin)
- ACVRL1 (activin A receptor like type 1)
- GDF2 (growth differentiation factor 2)
- SMAD4 (SMAD family member 4)

Score 0.1 to 0.3 (1):
SLPI

Score below 0.1, mostly text-mined (37):
BMPR2, VEGFA, ANGPT2, CAV1, KCNK3, ATM, BRAF, CASP3, CASP9, COL5A1, CYP2D6, EGFR, FLT1, MTOR, GABPA, IGF1, IL6, NAA10, SMAD1, NFE2L2, PIK3CA, PIK3CB, PIK3CD, PIK3CG, PTPN14,
PTX3, RASA1, SCN8A, TGFB1, TGFB2, THBD, MIR205, MIR210, MIR27A, MIR28, PLF, MIR361

Disease: Hereditary hemorrhagic telangiectasia
UMLS: C0039445
